Organism: Mus musculus
Source: MSigDB 2026.2.Mm, GO biological process

Members (18):
Bace1, Atp13a2, Hsp90b1, Ireb2, Tspo, Eif2s1, Atf4, Adam9, Sod2, A3galt2, Atp7a, Slc11a2, Slfn14, Lrrk2, D2hgdh, Gstk1, Tfrc, Prkn

Gene set: GOBP_RESPONSE_TO_MANGANESE_ION
response to manganese ion
Exact source: GO:0010042
